# osteogenesis imperfecta type 10

Organism: Rattus norvegicus
Source: Rat Genome Database disease ontology annotations
Evidence codes: ISO sequence orthology; ISS sequence or structural similarity

An osteogenesis imperfecta that has material basis in mutation in the SERPINH gene on chromosome 11q13.

Genes annotated directly (1):
- Serpinh1 (serpin family H member 1): ISO from ClinVar PMID:25510505; ISS from MouseDO | susceptibility, ISO from OMIM

Identifier: DOID:0110346
Synonyms: OI10; OI, type X; osteogenesis imperfecta type X
Parent terms: is a autosomal recessive disease; is a osteogenesis imperfecta
